Set: C3A
Species: Homo sapiens
Database: Harmonizome dataset COSMIC Cell Line Gene Mutation Profiles
Set type: cell line
Association: gene-cell line associations by mutation of gene in cell line
Measurement: gene mutation by data aggregation

Genes (466):
A2M, AADACL4, AATF, ABCA12, ABCA13, ABCA8, ABCC10, ABCD1, ABHD14B, ABHD8, ABT1, ACAN, ACOX3, ACSBG1, ADAMTS20, ADAMTSL3, ADAR, ADGRB2, ADGRF4, ADGRG3, ADGRG7, ADSL, AGXT2, AKAP3, AKR1C3,
ALDH1A2, ALPK1, AMOTL1, AMPD2, AMT, ANGPT1, ANK3, ANKAR, ANKRD2, ANKRD36C, AP4B1, APP, APPBP2, ARHGAP40, ARHGEF11, ARMC3, ASAP1, ASXL2, ATM, ATRN, ATXN7L1, B4GALNT3, BANK1, BCAR1, BCL11A,
BLTP3A, BMPR1A, BTAF1, BTN3A1, C2CD3, C3, CACNA1S, CADPS, CAMTA1, CAPN11, CAPS2, CCDC144CP, CCNF, CD19, CDH17, CDH2, CEP170B, CEP295, CES5A, CFAP100, CFAP46, CHIA, CHMP3, CHST6, CLASP1,
CLIP4, CNNM3, CNTN3, CNTN6, COL14A1, COL1A2, COX15, CPA3, CPD, CPO, CRISPLD1, CSPP1, CTAGE9, CTNNB1, CTNND1, CUBN, CUL9, CYP26C1, CYTH2, DDX12P, DENND3, DEPDC4, DGCR8, DHRS13, DHRS2,
DHX29, DHX57, DLL1, DMBT1, DNAAF19, DNAH1, DNAH14, DNAH5, DNAH7, DNAJC6, DPRX, DPYSL4, DSCAML1, DSP, DVL1, DZIP3, E2F8, E4F1, ECHDC1, EFCAB14, ELAC2, ELK3, EME2, ENOX1, ENTPD4,
ERI3, ETFB, EXO1, EYA2, FABP7, FAM124A, FAT4, FBXL13, FBXL14, FBXL5, FLG, FLNA, FMO4, FREM2, FRMD7, FZD3, GABRG1, GANAB, GCK, GIGYF2, GJA3, GK5, GOLGA1, GOLGA8H, GOT1L1,
GPANK1, GPC6, GPR161, GPR39, GPX6, GRIP1, GRM7, GTF3C5, H4C5, HEBP2, HELB, HEPACAM2, HERC1, HERC2, HGSNAT, HIVEP2, HIVEP3, HMCN1, HNF4A, HPS3, HPSE, HRNR, ICE2, IFNLR1, IGF2R,
IGHV1OR21-1, INPP5A, INPP5B, INSL4, INSRR, INTS4, JMJD7-PLA2G4B, KANK1, KAZN, KCNJ15, KCNK4, KCNK5, KCNT2, KDM5B, KDSR, KIAA0586, KIAA1671, KIF19, KLF8, KMT2C, KRT1, KRTAP10-2, KRTAP13-3, LAMP1, LDLRAD3,
LEP, LIMD1, LIMK1, LIPM, LPIN2, LRP2, LRRC1, LRRC27, LRRC8E, LTBR, LYPD6, LYSMD2, MAMDC4, MAP1A, MAP3K13, MAP4K3, MAP4K4, MAPK10, MAPK4, MET, METTL16, MFSD2B, MICU1, MLST8, MOXD1,
MTR, MTRF1L, MUC4, MUC5AC, MUC5B, MYH11, MYH6, MYH9, MYLK2, MYO15A, N4BP2L1, NAA35, NCAPD3, NCOA6, NDC80, NDUFS8, NECTIN2, NFATC2, NFATC4, NFYC, NID1, NIPBL, NLRP12, NME4, NOL8,
NOP53, NOTCH1, NR4A2, NRAS, NRCAM, NRIP1, NRXN1, NUAK2, NUP155, OBSCN, OLFML2A, OR1N1, OR2A4, OR2T6, OR3A1, OR4C15, OR4D6, OR4K13, OR51V1, OR52M1, OR5H6, OR5J2, OR6X1, OR7A5, OSBP,
OSR2, OTOA, PALLD, PALS1, PARD3, PARPBP, PATJ, PATL1, PCDHAC1, PCDHB15, PCDHB2, PCDHGB4, PCF11, PCLO, PCSK5, PDE9A, PDLIM2, PDPR, PDSS2, PHYH, PIK3R2, PKDCC, PLA2G4E, PLA2R1, PLCL1,
PLEKHG5, PLTP, PLXNB1, PLXNB3, PLXNC1, PMP22, PNPT1, POLR3A, POU4F1, PRDM1, PRDM11, PRDM15, PRDM2, PREX2, PRIM1, PRKDC, PRSS37, PSMB4, PSME3, PTAR1, PTER, PTPN23, PTPRH, PTPRZ1, PUS10,
RB1CC1, RBL1, RBM11, RBPMS, RECQL4, RET, REV3L, RGPD4, RGS9, RIPK1, RIPK4, RNMT, RNPC3, RUSC2, RUVBL1, RYR2, SACK1F, SAE1, SAMD4A, SAMD9, SAMHD1, SAP130, SARM1, SCARF1, SCN2A,
SCN4A, SCNN1G, SCUBE1, SCYL2, SEC31A, SEMA4G, SEMG2, SEPTIN12, SERBP1, SET, SH3PXD2B, SHROOM3, SLA, SLC15A2, SLC26A11, SLC29A2, SLC30A3, SLC35D2, SLC4A10, SLFN5, SMC5, SMPDL3A, SMPDL3B, SNRPB, SPEF2,
SPRR2B, SRBD1, STARD9, STAT5B, STK11IP, STK32C, STON2, STX11, SULT1A1, SUSD2, SYCP2, SYNE1, SYNJ1, TACC1, TACR1, TAF5L, TAS2R9, TBC1D1, TCN1, TENM4, TERF2, TGS1, TMEM168, TMEM255B, TMPRSS3,
TMTC2, TMUB1, TNFRSF1B, TNFSF11, TNPO2, TNS2, TOP2B, TRAK1, TRANK1, TRDN, TREH, TRIM7, TRMT10B, TRPM1, TSNARE1, TTC31, TTLL2, TTN, UBE2W, UBOX5, UNC13A, URGCP, USP2, USP43, VIL1,
VIRMA, VIT, VPS35, VPS39, VPS54, VSTM2A, VWC2L, WASHC4, WDR24, WDR27, WDR6, WNK2, WNT10A, XDH, XIRP2, XRN1, ZBED4, ZC3H15, ZCCHC24, ZFYVE28, ZKSCAN5, ZMYM4, ZNF174, ZNF19, ZNF2,
ZNF236, ZNF292, ZNF300, ZNF33B, ZNF534, ZNF589, ZNF592, ZNF609, ZNF677, ZNF714, ZNF827, ZNF846, ZNG1A, ZSCAN5B, ZSCAN5C, ZWILCH
